abnormal circulating lipase level
Mus musculus, Mouse Genome Informatics, Mammalian Phenotype annotations of single-gene genotypes

any anomaly in the concentration of lipase in the blood, in particular the serum; the measurement of serum lipase activity is widely used for the diagnosis of acute pancreatitis

Identifier: MP:0011885
Parent terms: is a abnormal circulating enzyme level
Child terms with annotated genes: increased circulating lipase level (29)

Genes whose perturbation gives this phenotype (1):
- Vamp8 (vesicle-associated membrane protein 8): Vamp8<tm1Hong>/Vamp8<tm1Hong> PMID:18535671

Further genes annotated to more specific terms (29):
Cant1, Capn12, Ccpg1, Cenpe, Chaf1b, Dennd6b, Foxd2, Gins2, Il4i1, Mipol1, Mug1, Ndufs1, Neto2, Oma1, Pacs1, Pax5, Pcdhgb2, Pcsk9, Plekhh1, Pzp2, Rabgap1, Rxfp2, Sgip1, Slc40a1, Slc6a15,
Vgll4, Vps13c, Yae1d1, Zc3h12a
